Gene list: Bifid nose
Species: Homo sapiens
Database: Enrichr library Rare Diseases AutoRIF Gene Lists
Set type: genes associated with a disease
Resource: https://amp.pharm.mssm.edu/geneshot/

Genes (10):
EFNB1, PORCN, TXN, FREM2, TBX1, FRAS1, ALX4, FREM1, ALX1, ALX3
